Fibroblast, fallopian tube
Homo sapiens, Human Reference Atlas ASCT+B tables

Located in: lamina propria of Fallopian tube intramural segment; lamina propria of Fallopian tube isthmus; lamina propria Fallopian tube ampulla; lamina propria of Fallopian tube infundibulum; lamina propria of Fallopian tube fimbria
Organ: fallopian tube
References: https://doi.org/10.1016/j.celrep.2021.108978

Gene markers (1):
- DCN (decorin)
